Disease: pathological gambling
Species: Homo sapiens
Database: Alliance of Genome Resources disease annotations
Description: An impulse control disorder that involves the uncontrollable impulse to gamble, irrespective of the interference the behaviour has on the individual's life.
Identifier: DOID:12399
Synonyms: compulsive gambling; gambling; pathologic gambling
Parent terms: is a impulse control disorder
Evidence codes: IAGP association of genotype and phenotype

Associated genes (3):
- DRD4 (dopamine receptor D4): implicated, IAGP PMID:10402503
- HTR2A (5-hydroxytryptamine receptor 2A): implicated, IAGP PMID:22740152
- COMT (catechol-O-methyltransferase): implicated, IAGP PMID:24390676
